Organism: Homo sapiens
Source: DisGeNET, all sources
Class: Anatomical Abnormality

Score 0.1 to 0.3 (41):
AGA KIF1A CDK6 PHC1 FLNA GJA1 GLE1 HPGD LRP4 LRP5 PEX19 SCN9A STIL SLCO2A1 TAF13 TBXAS1 COPB2 CEP135 PTDSS1 KIF14 CIT CEP152 ANKLE2 NCAPD3 LEMD3
PYCR2 NSDHL SOST RETREG1 TRAPPC14 CDK5RAP2 CPAP KNL1 TRPV4 WNK1 MCPH1 CEP63 MFSD2A SASS6 ASPM WDR62

Disease: Abnormal cortical bone morphology
UMLS: C4021741
